GO term: diaphragm contraction
Species: Sus scrofa
Database: Gene Ontology annotations
Description: A process in which force is generated within involuntary skeletal muscle tissue, resulting in a change in muscle geometry. This process occurs in the diaphragm. Force generation involves a chemo-mechanical energy conversion step that is carried out by the actin/myosin complex activity, which generates force through ATP hydrolysis. The diaphragm is a striated muscle that is necessary for the process of respiratory gaseous exchange.
Identifier: GO:0002086
Parent terms: is a involuntary skeletal muscle contraction; is a respiratory system process
Aspect: biological process
Evidence codes: IEA electronic annotation

Genes annotated directly (1):
- GAA (alpha glucosidase): involved in, IEA
